microRNA set: mesoderm development (GO:0007498)
Species: Mus musculus
Database: miEAA, GO Annotations indirect mature

microRNAs (84):
- mmu-let-7b-5p
- mmu-miR-106a-5p
- mmu-miR-1195
- mmu-miR-1199-5p
- mmu-miR-122-5p
- mmu-miR-124-3p
- mmu-miR-125a-5p
- mmu-miR-125b-5p
- mmu-miR-1264-5p
- mmu-miR-126a-3p
- mmu-miR-129-5p
- mmu-miR-133a-3p
- mmu-miR-133b-3p
- mmu-miR-136-5p
- mmu-miR-145a-5p
- mmu-miR-146a-5p
- mmu-miR-146b-5p
- mmu-miR-149-5p
- mmu-miR-150-5p
- mmu-miR-15a-5p
- mmu-miR-16-5p
- mmu-miR-17-3p
- mmu-miR-17-5p
- mmu-miR-181a-5p
- mmu-miR-182-5p
- mmu-miR-1892
- mmu-miR-19b-3p
- mmu-miR-1b-3p
- mmu-miR-1b-5p
- mmu-miR-20a-5p
- mmu-miR-20b-5p
- mmu-miR-210-3p
- mmu-miR-23b-3p
- mmu-miR-24-3p
- mmu-miR-26a-5p
- mmu-miR-27a-3p
- mmu-miR-27b-3p
- mmu-miR-290a-5p
- mmu-miR-292a-5p
- mmu-miR-29b-3p
- mmu-miR-301b-3p
- mmu-miR-3089-5p
- mmu-miR-3097-3p
- mmu-miR-30a-5p
- mmu-miR-30b-5p
- mmu-miR-30c-5p
- mmu-miR-30d-5p
- mmu-miR-30e-5p
- mmu-miR-320-3p
- mmu-miR-324-3p
- mmu-miR-329-3p
- mmu-miR-340-5p
- mmu-miR-342-3p
- mmu-miR-3473d
- mmu-miR-362-3p
- mmu-miR-377-3p
- mmu-miR-381-3p
- mmu-miR-384-5p
- mmu-miR-466b-3p
- mmu-miR-466c-3p
- mmu-miR-466f-3p
- mmu-miR-466i-3p
- mmu-miR-466m-3p
- mmu-miR-466o-3p
- mmu-miR-466p-3p
- mmu-miR-499-5p
- mmu-miR-503-5p
- mmu-miR-509-5p
- mmu-miR-5098
- mmu-miR-5135
- mmu-miR-539-3p
- mmu-miR-541-5p
- mmu-miR-544-5p
- mmu-miR-546
- mmu-miR-665-3p
- mmu-miR-674-5p
- mmu-miR-692
- mmu-miR-717
- mmu-miR-741-3p
- mmu-miR-7b-5p
- mmu-miR-804
- mmu-miR-9-5p
- mmu-miR-93-5p
- mmu-miR-98-5p
